complex cortical dysplasia with other brain malformations 14B
Rattus norvegicus, Alliance of Genome Resources disease annotations

A complex cortical dysplasia with other brain malformations that is characterized by strikingly restricted polymicrogyria limited to the cortex surrounding the Sylvian fissure and that has material basis in homozygous deletion of one 15-bp tandem repeat in a regulatory region of exon 1m of the ADGRG1 gene on chromosome 16q21.

Identifier: DOID:0080924
Synonyms: bilateral perisylvian polymicrogyria; bilateral perisylvian polymicrogyria with autosomal recessive inheritance; BPP; BPPR; BPPX; CBPS
Parent terms: is a autosomal recessive disease; is a polymicrogyria; is a complex cortical dysplasia with other brain malformations; is a intellectual disability; is a syndrome; is a Multiple Abnormalities
Evidence codes: IEA electronic annotation

Associated genes (1):
- Adgrg1 (adhesion G protein-coupled receptor G1): implicated via orthology, IEA based on ADGRG1 (Hsa)
